# HNF4G (hepatocyte nuclear factor 4 gamma) (part 1 of 2)

Organism: Homo sapiens
Source: TFLink, small- and large-scale evidence

Targets (6023):
A1BG, A1CF, A2M, AAAS, AACS, AAK1, AAR2, AARS2, AASS, ABAT, ABCA1, ABCA3, ABCA4, ABCA5, ABCA6, ABCA8, ABCB10, ABCB4, ABCC1, ABCC11, ABCC2, ABCC3, ABCC6, ABCC9, ABCD1,
ABCD3, ABCD4, ABCF2, ABCF3, ABCG5, ABHD12, ABHD13, ABHD14A-ACY1, ABHD14B, ABHD16A, ABHD18, ABI2, ABLIM1, ABRACL, ABTB2, ABTB3, ACAA1, ACAA2, ACACA, ACACB, ACAD10, ACAD9, ACADL, ACADM, ACADS,
ACAP1, ACAT1, ACAT2, ACBD3, ACBD4, ACBD5, ACD, ACE, ACE2, ACIN1, ACKR3, ACMSD, ACO1, ACO2, ACOT1, ACOT11, ACOT13, ACOT2, ACOT6, ACOT7, ACOT8, ACOX1, ACOX2, ACP2, ACSF2,
ACSF3, ACSL3, ACSL5, ACSL6, ACSM1, ACSM5, ACSS1, ACSS2, ACSS3, ACTB, ACTG1, ACTMAP, ACTN1, ACTN4, ACTR3, ACTR3B, ACTR3C, ACTR6, ACVR1, ACVR1C, ACVR2A, ACVRL1, ACY1, ACY3, ACYP2,
ADAM11, ADAM15, ADAM17, ADAM7, ADAM8, ADAMTS17, ADAMTS18, ADAMTS4, ADAMTSL4, ADAP1, ADAP2, ADAR, ADAT2, ADCY10, ADCY5, ADCY6, ADCY9, ADD1, ADD3, ADGRA3, ADGRD1, ADGRF3, ADGRG3, ADGRG6, ADGRG7,
ADH4, ADH5, ADH6, ADH7, ADM, ADNP, ADO, ADORA2A, ADORA2B, ADPRM, ADPRS, ADRA1D, ADRA2B, ADRM1, ADSL, ADSS1, ADSS2, AEBP2, AFDN, AFF3, AFF4, AFG2A, AFG2B, AFM, AFMID,
AFP, AFTPH, AGK, AGL, AGMAT, AGMO, AGO2, AGPAT1, AGPAT2, AGPAT3, AGPAT5, AGPS, AGRN, AGT, AGXT, AGXT2, AHCY, AHCYL2, AHDC1, AHI1, AHNAK2, AHR, AHRR, AHSA2P, AHSG,
AIF1, AIF1L, AIFM1, AIFM2, AIFM3, AIG1, AIMP2, AIP, AJUBA, AK2, AK9, AKAP1, AKAP13, AKAP17A, AKAP19, AKAP3, AKAP6, AKAP7, AKAP9, AKIRIN1, AKIRIN2, AKR1B10, AKR1B15, AKR1C3, AKR1C4,
AKR1D1, AKT1, AKT2, AKTIP, ALAS1, ALAS2, ALB, ALDH1A1, ALDH1A2, ALDH1A3, ALDH2, ALDH3A1, ALDH3A2, ALDH4A1, ALDH5A1, ALDH7A1, ALDH8A1, ALDH9A1, ALDOA, ALG1, ALG11, ALG14, ALG3, ALG6, ALKBH3,
ALKBH4, ALKBH7, ALLC, ALMS1, ALOX12B, ALOXE3, ALPK1, ALPK2, ALPL, ALYREF, AMACR, AMBP, AMBRA1, AMD1, AMDHD1, AMER1, AMFR, AMN, AMN1, AMOTL2, AMPD2, AMPD3, AMT, AMTN, ANAPC2,
ANAPC5, ANG, ANGPTL1, ANGPTL3, ANGPTL8, ANK3, ANKH, ANKHD1, ANKHD1-EIF4EBP3, ANKIB1, ANKRD1, ANKRD11, ANKRD13A, ANKRD13B, ANKRD13D, ANKRD16, ANKRD17, ANKRD18B, ANKRD23, ANKRD24, ANKRD26, ANKRD28, ANKRD40, ANKRD40CL, ANKRD46,
ANKRD50, ANKRD55, ANKRD65, ANKS1A, ANKS1B, ANKS3, ANKS4B, ANKUB1, ANKZF1, ANO6, ANO8, ANP32A, ANPEP, ANTXR2, ANXA10, ANXA11, ANXA2, ANXA4, ANXA9, AOC1, AOPEP, AP1AR, AP1B1, AP1G1, AP1M2,
AP2A1, AP2A2, AP3B1, AP3D1, AP3S1, AP4B1, AP4E1, AP4M1, AP4S1, AP5M1, AP5S1, AP5Z1, APBA1, APBB2, APC2, APEX1, APIP, APLP2, APOA1, APOA2, APOA4, APOA5, APOB, APOBEC1, APOC1,
APOC2, APOC3, APOC4, APOD, APOE, APOF, APOL1, APOL4, APOL6, APOLD1, APOO, APPL1, APRT, APTX, AQP3, AQP7, AQR, AR, ARAF, ARAP1, ARB2A, ARCN1, ARF6, ARFGAP1, ARFGEF2,
ARFIP1, ARFRP1, ARGLU1, ARHGAP1, ARHGAP12, ARHGAP18, ARHGAP21, ARHGAP24, ARHGAP26, ARHGAP31, ARHGAP32, ARHGAP6, ARHGAP8, ARHGDIA, ARHGEF1, ARHGEF10, ARHGEF10L, ARHGEF11, ARHGEF12, ARHGEF16, ARHGEF17, ARHGEF2, ARHGEF25, ARHGEF26, ARHGEF28,
ARHGEF37, ARHGEF40, ARID1A, ARID1B, ARID2, ARID3A, ARID5B, ARIH2, ARL1, ARL15, ARL16, ARL4D, ARL5A, ARL5B, ARL6IP1, ARL6IP6, ARL8B, ARMC1, ARMC5, ARMC9, ARMH1, ARMH2, ARMH3, ARNT, ARPC1A,
ARPC1B, ARPC4, ARPC4-TTLL3, ARPC5, ARPC5L, ARPIN, ARPIN-AP3S2, ARRB1, ARRDC1, ARRDC3, ARRDC5, ARSB, ARSF, ART4, ART5, ASAH1, ASAH2, ASB1, ASB13, ASB6, ASB7, ASB9, ASCL4, ASF1A, ASF1B,
ASGR1, ASGR2, ASH2L, ASIC1, ASPDH, ASPH, ASPHD1, ASS1, ASTE1, ASXL1, ATAD2B, ATAD3A, ATAD3B, ATAT1, ATF6, ATF7-NPFF, ATF7IP, ATG12, ATG16L1, ATG16L2, ATG2A, ATG3, ATG4B, ATG7, ATG9A,
ATIC, ATL2, ATM, ATMIN, ATOSA, ATP11A, ATP11B, ATP11C, ATP13A2, ATP13A4, ATP1B1, ATP2A2, ATP4A, ATP5F1A, ATP5F1D, ATP5F1E, ATP5MC1, ATP5ME, ATP5MF, ATP5MF-PTCD1, ATP5MGL, ATP6AP1, ATP6V0C, ATP6V0D1, ATP6V0E2,
ATP6V1A, ATP6V1G1, ATP6V1G2-DDX39B, ATP7A, ATP7B, ATP8B1, ATP8B3, ATP8B4, ATPAF2, ATR, ATRN, ATRNL1, ATXN1, ATXN1L, ATXN2, ATXN7, ATXN7L1, ATXN7L3, AUNIP, AUP1, AURKA, AURKB, AUTS2, AVIL, AVPI1,
AXIN2, AZGP1, B2M, B3GALNT2, B3GAT3, B3GNT2, B3GNT3, B4GALT2, B4GALT4, B4GALT5, B4GALT7, B4GAT1, BABAM2, BACE1, BACH1, BAD, BAG3, BAG5, BAG6, BAHCC1, BAIAP2, BAIAP2L1, BAIAP2L2, BAMBI, BANP,
BAP1, BAP18, BARD1, BASP1, BATF2, BAX, BAZ1B, BAZ2A, BAZ2B, BBC3, BBOX1, BBS1, BCAM, BCAN, BCAR3, BCAS1, BCAS3, BCAT2, BCCIP, BCKDHA, BCKDHB, BCKDK, BCL2A1, BCL2L1, BCL2L11,
BCL2L14, BCL2L2, BCL3, BCL6, BCL6B, BCL7B, BCL7C, BCL9L, BCO2, BCORL1, BCR, BDH1, BDH2, BECN1, BEND3, BEND6, BFAR, BFSP1, BHLHA15, BHLHE40, BHMT, BHMT2, BICDL1, BIRC2, BIRC5,
BIRC6, BKGD, BLCAP, BLM, BLMH, BLOC1S5, BLOC1S5-TXNDC5, BLTP3B, BMF, BMP1, BMP2K, BMPR1A, BMPR1B, BMPR2, BMS1, BNIP1, BNIP2, BOD1L1, BOLA1, BORCS7, BORCS7-ASMT, BPHL, BPIFB1, BPIFB2, BRCA1,
BRD2, BRD3OS, BRD9, BRF2, BRI3, BRICD5, BRINP3, BRIP1, BRK1, BRME1, BRPF3, BRSK2, BRWD3, BSDC1, BST2, BTBD19, BTBD3, BTF3L4, BTG1, BTG2, BTN3A2, BTNL8, BTNL9, BUD13, BUD31,
BYSL, BZW2, C10orf62, C10orf90, C11orf24, C11orf52, C11orf68, C11orf71, C11orf86, C11orf98, C12orf57, C14orf119, C16orf46, C16orf86, C16orf95, C17orf100, C17orf75, C18orf21, C19orf12, C19orf25, C19orf33, C1orf105, C1orf159, C1orf174, C1orf21,
C1orf210, C1orf216, C1orf232, C1orf53, C1QTNF6, C1RL, C1S, C21orf58, C22orf39, C2CD2L, C2CD3, C2orf42, C2orf68, C2orf69, C2orf72, C2orf76, C3, C3orf52, C3orf86P, C4BPB, C4orf36, C4orf46, C4orf51, C5AR1, C5orf15,
C5orf58, C5orf63, C6, C6orf120, C6orf62, C8A, C8B, C8G, C8orf44, C8orf82, C9, CA13, CA14, CA5A, CA9, CAAP1, CAB39, CAB39L, CABIN1, CABLES2, CACNA1A, CACNA1D, CACNA1G, CACNA2D4, CACNB1,
CACNB2, CACNB4, CADM1, CADPS2, CALCOCO2, CALD1, CALM1, CALM2, CALM3, CALML4, CALML5, CALR, CAMK1, CAMK1D, CAMK2N1, CAMLG, CAMSAP3, CAMTA2, CAND1, CANT1, CANX, CAPG, CAPN10, CAPN11, CAPN15,
CAPN2, CAPN3, CAPRIN1, CAPRIN2, CAPS, CAPS2, CAPZA2, CAPZB, CARD10, CARD19, CARF, CARHSP1, CARINH, CARM1, CARMIL3, CARS2, CASD1, CASKIN1, CASKIN2, CASP8, CASP9, CASS4, CASZ1, CAT, CATSPERB,
CATSPERD, CAVIN1, CBFA2T3, CBLL1, CBX2, CBX3, CBX4, CBX5, CBX6, CBX7, CBX8, CCAR2, CCDC102B, CCDC106, CCDC107, CCDC126, CCDC13, CCDC134, CCDC142, CCDC146, CCDC148, CCDC159, CCDC163, CCDC170, CCDC18,
CCDC183, CCDC186, CCDC191, CCDC196, CCDC198, CCDC24, CCDC25, CCDC34, CCDC38, CCDC40, CCDC42, CCDC43, CCDC57, CCDC68, CCDC69, CCDC71, CCDC77, CCDC85C, CCDC88A, CCDC88B, CCDC88C, CCDC90B, CCDC92, CCDC93, CCDC97,
CCHCR1, CCL15, CCL15-CCL14, CCL16, CCL20, CCL27, CCN1, CCN2, CCN5, CCND1, CCND3, CCNE2, CCNG1, CCNH, CCNK, CCNL1, CCNL2, CCNP, CCNT1, CCNT2, CCR1, CCS, CCT3, CCT6A, CCT7,
CD14, CD22, CD248, CD276, CD2AP, CD2BP2, CD302, CD320, CD68, CD7, CD74, CD81, CD82, CD86, CD9, CD99, CD99L2, CDA, CDC14B, CDC23, CDC25A, CDC25C, CDC27, CDC34, CDC42BPA,
CDC42BPB, CDC42EP2, CDC42EP4, CDC45, CDC6, CDC73, CDCA2, CDCA5, CDCA7, CDH11, CDH24, CDH26, CDH9, CDHR2, CDHR3, CDHR4, CDHR5, CDIP1, CDK11A, CDK11B, CDK12, CDK13, CDK14, CDK19, CDK2AP2,
CDK4, CDK5, CDK5R1, CDK5RAP1, CDK5RAP2, CDK5RAP3, CDK6, CDKN1A, CDKN1B, CDKN2A, CDKN2AIP, CDKN2C, CDKN2D, CDON, CDYL, CEBPA, CEBPB, CEBPZOS, CELF1, CELF3, CELF4, CELSR1, CELSR3, CENATAC, CENPBD1P,
CENPF, CENPH, CENPO, CENPQ, CENPS, CENPS-CORT, CENPU, CEP112, CEP152, CEP164, CEP170B, CEP57, CEP57L1, CEP68, CEP85, CEP89, CEP95, CERK, CERS1, CERS2, CERS4, CERS6, CES1, CES2, CES3,
CES4A, CES5A, CETN2, CETN3, CFAP20, CFAP221, CFAP44, CFAP45, CFAP53, CFAP54, CFAP61, CFAP65, CFAP69, CFAP70, CFAP97D1, CFB, CFDP1, CFHR4, CFI, CFLAR, CGN, CGNL1, CGRRF1, CHAF1A, CHCHD1,
CHCHD2, CHCHD5, CHCHD7, CHCT1, CHD1, CHD1L, CHD2, CHD3, CHD6, CHD9, CHDH, CHEK2, CHERP, CHID1, CHKA, CHKB, CHKB-CPT1B, CHMP1A, CHMP1B, CHMP4B, CHMP6, CHN1, CHN2, CHP1, CHPF,
CHPT1, CHRAC1, CHRD, CHRNA2, CHRNA7, CHST13, CHST3, CHSY1, CHSY3, CHTF18, CHTF8, CHTOP, CIAO2A, CIAO2B, CIAO3, CIART, CIC, CIDEC, CILK1, CINP, CIPC, CIRBP, CIRSR, CISD3, CISH,
CITED1, CITED2, CITED4, CKAP5, CKS1B, CKS2, CLASP1, CLASP2, CLASRP, CLCN2, CLCN6, CLCN7, CLCNKB, CLDN10, CLDN14, CLDN15, CLDN19, CLDN2, CLDN22, CLDN23, CLDN24, CLDN25, CLDN3, CLDN4, CLDN6,
CLDN7, CLDN8, CLEC16A, CLIC1, CLIC3, CLIC4, CLIP1, CLIP2, CLIP4, CLK1, CLK4, CLMN, CLN8, CLNK, CLNS1A, CLPB, CLPTM1L, CLPX, CLRN3, CLSPN, CLSTN3, CLTB, CLTCL1, CLUH, CLYBL,
CMAS, CMBL, CMC1, CMC2, CMIP, CMTM8, CMTR1, CMTR2, CNBD2, CNGA1, CNIH2, CNIH3, CNKSR3, CNN3, CNNM2, CNNM3, CNOT1, CNOT11, CNOT12, CNOT2, CNOT6, CNOT9, CNP, CNPPD1, CNPY1,
CNPY3, CNTD1, COA4, COA5, COA8, COASY, COBL, COCH, COG1, COG3, COG4, COG7, COIL, COL11A1, COL13A1, COL1A2, COL27A1, COL4A2, COL9A2, COL9A3, COMMD1, COMMD2, COMMD3-BMI1, COMMD6, COMMD7,
COMT, COMTD1, COPA, COPB1, COPB2, COPG1, COPS4, COPS6, COPS7B, COPS9, COPZ1, COQ10B, COQ3, COQ4, COQ5, COQ6, COQ7, COQ8B, CORO2A, CORO7, COX10, COX11, COX14, COX15, COX16,
COX17, COX19, COX20, COX4I1, COX5A, COX6A1, CP, CPAP, CPB1, CPB2, CPD, CPEB3, CPHXL, CPM, CPN1, CPN2, CPNE1, CPNE6, CPNE8, CPPED1, CPQ, CPSF1, CPSF2, CPSF3, CPSF4,
CPSF4L, CPT1A, CPT2, CRACD, CRADD, CRAMP1, CRAT, CRBN, CREB1, CREB3, CREB3L3, CREB3L4, CREBBP, CREBL2, CREBRF, CRIP1, CRIP3, CRIPAK, CRIPT, CRIPTO, CRK, CRKL, CRLF1, CRLF3, CRLS1,
CRNKL1, CROT, CRPPA, CRTC1, CRTC3, CRYAB, CRYBA2, CRYBG2, CRYGC, CRYGD, CRYZL1, CS, CSE1L, CSF2, CSF3, CSK, CSKMT, CSMD3, CSNK1A1, CSNK1D, CSNK1G1, CSNK1G2, CSNK1G3, CSNK2B, CSPG5,
CSRNP1, CSRNP2, CST3, CST5, CSTF1, CSTF2T, CSTPP1, CTBP1, CTBP2, CTC1, CTCF, CTDNEP1, CTDSP1, CTDSP2, CTH, CTIF, CTNNB1, CTNNBIP1, CTNND1, CTNS, CTPS1, CTR9, CTRB1, CTSA, CTSB,
CTSC, CTSH, CTSO, CTTN, CTU1, CTU2, CUEDC1, CUEDC2, CUL2, CUL4A, CUL9, CUX1, CUZD1, CWC15, CWF19L1, CX3CL1, CXCL13, CXCL17, CXCL2, CXCL8, CXorf66, CXXC5, CYB5A, CYB5B, CYB5R5,
CYBA, CYCS, CYFIP2, CYGB, CYLD, CYP11A1, CYP17A1, CYP19A1, CYP1A1, CYP20A1, CYP26B1, CYP27A1, CYP2A6, CYP2B6, CYP2C19, CYP2C8, CYP2C9, CYP2D6, CYP2E1, CYP2R1, CYP2S1, CYP3A43, CYP3A5, CYP46A1, CYP4A11,
CYP4F11, CYP4F12, CYP4F2, CYP4F3, CYP4F8, CYP4V2, CYP51A1, CYP7A1, CYP8B1, CYREN, CYRIA, CYSTM1, CYTH1, CZIB, D2HGDH, DAAM1, DAB2, DAB2IP, DAGLB, DAO, DAP, DAPK2, DARS2, DAZAP1, DBF4,
DBI, DBNDD1, DCAF1, DCAF11, DCAF17, DCAF5, DCAF6, DCAF8, DCAKD, DCHS2, DCLRE1A, DCLRE1B, DCLRE1C, DCP1A, DCP1B, DCPH1, DCTN5, DCTN6, DCTPP1, DCUN1D2, DCUN1D3, DCUN1D4, DDB1, DDC, DDI2,
DDIT4, DDN, DDRGK1, DDX10, DDX25, DDX28, DDX39B, DDX46, DDX51, DDX54, DDX55, DDX56, DDX6, DEAF1, DECR1, DECR2, DEDD, DEFB132, DEGS1, DEGS2, DEK, DENND10, DENND1A, DENND1C, DENND2B,
DENND2C, DENND4A, DENND4B, DENND4C, DENND5B, DEPDC7, DEPP1, DERA, DERPC, DGAT1, DGAT2, DGCR8, DGKD, DGKG, DGKQ, DHCR24, DHFR, DHRS1, DHRS12, DHRS13, DHRS3, DHRS7B, DHX16, DHX33, DHX35,
DHX36, DHX38, DHX40, DHX57, DHX8, DIAPH1, DICER1, DIDO1, DIMT1, DIP2B, DIP2C, DIP2C-AS1, DISC1, DIXDC1, DKK1, DKKL1, DLAT, DLC1, DLG4, DLGAP4, DLL4, DLST, DLX2, DLX4, DLX6,
DMAP1, DMC1, DMGDH, DMTN, DMXL1, DNA2, DNAAF11, DNAAF5, DNAAF9, DNAH10, DNAH2, DNAH5, DNAH8, DNAI3, DNAJA1, DNAJA2, DNAJB1, DNAJB11, DNAJB14, DNAJB5, DNAJB9, DNAJC10, DNAJC11, DNAJC14, DNAJC16,
DNAJC17, DNAJC19, DNAJC2, DNAJC24, DNAJC27, DNAJC5B, DNAJC8, DNAJC9, DNASE1, DNASE2B, DNER, DNLZ, DNM1, DNM2, DNM3, DNMT3A, DNMT3B, DNPEP, DNPH1, DNTTIP1, DOCK1, DOCK6, DOCK7, DOK3, DOK4,
DOK7, DOLK, DOLPP1, DONSON, DOP1A, DOP1B, DORIP1, DOT1L, DPAGT1, DPF3, DPH1, DPH3, DPH6, DPM2, DPP3, DPP8, DPP9, DPPA4, DPY19L1, DPY19L4, DQX1, DR1, DRAP1, DRC10, DRC3,
DRC4, DRC7, DRC8, DRG1, DRG2, DRICH1, DSC2, DSP, DST, DSTYK, DTL, DTNB, DTYMK, DUOXA1, DUS1L, DUSP1, DUSP11, DUSP12, DUSP15, DUSP16, DUSP3, DUSP6, DUSP7, DUSP8, DUSP9,
DVL1, DVL2, DVL3, DXO, DYDC1, DYNC2I1, DYNC2I2, DYNLT2, DYNLT2B, DYNLT4, DYRK2, DYRK3, DYRK4, DZIP1, DZIP3, E2F1, E2F4, E2F5, E2F6, E2F7, EAPP, EBF4, EBI3, EBNA1BP2, ECE1,
ECHDC2, ECI1, ECI2, ECM2, ECSIT, ECT2, EDC4, EDEM1, EDEM2, EDN3, EEA1, EEF1A1, EEF1AKMT4-ECE2, EEF1B2, EEF1D, EEF1E1, EEF1E1-BLOC1S5, EEF1G, EEF2, EEF2K, EEFSEC, EEIG1, EEIG2, EEPD1, EFCAB11,
EFCAB12, EFCAB14, EFHB, EFHC1, EFL1, EFNA1, EFNA2, EFNA3, EFNA4, EFR3A, EGFLAM, EGR1, EHBP1, EHBP1L1, EHD1, EHF, EHMT1, EIF1, EIF1AD, EIF1B, EIF2A, EIF2AK1, EIF2AK4, EIF2B4, EIF2D,
EIF2S3, EIF3A, EIF4EBP3, EIF4G1, EIF4G3, EIF4H, EIF5, EIF5B, EIF6, EIPR1, ELAC1, ELAPOR1, ELAVL2, ELAVL3, ELF1, ELK3, ELK4, ELL2, ELMO1, ELMO2, ELOVL2, ELP2, ELP3, EMC1, EMC3,
EMC8, EMC9, EME2, EMG1, EML5, EML6, EMX1, ENAH, ENC1, ENGASE, ENHO, ENKD1, ENKUR, ENO1, ENO3, ENO4, ENOPH1, ENOSF1, ENPP2, ENPP3, ENTPD2, ENTPD5, ENTPD6, ENTPD8, ENY2,
EP300, EP400, EP400P1, EPB41L1, EPB41L2, EPB41L4B, EPB41L5, EPCAM, EPG5, EPHA1, EPHA10, EPHA2, EPHB1, EPHB4, EPHX1, EPHX2, EPN1, EPN2, EPO, EPOR, EPS15, EPS8, EPS8L3, EPSTI1, EPX,
ERAP2, ERBB2, ERCC4, ERCC5, ERCC6L, ERF, ERGIC1, ERGIC2, ERH, ERI3, ERICH1, ERICH4, ERICH6, ERLEC1, ERLN, ERMARD, ERO1B, ERP29, ERP44, ERRFI1, ERVK3-1, ESCO1, ESD, ESF1, ESPL1,
ESPN, ESPNL, ESRP2, ESRRA, ESYT1, ESYT3, ETAA1, ETFA, ETHE1, ETNK2, ETNPPL, ETV4, ETV5, ETV6, EVA1A, EVA1C, EVI5L, EVL, EVPL, EWSR1, EXD3, EXOC1, EXOC2, EXOC3L1, EXOC3L2,
EXOC3L4, EXOC5, EXOSC1, EXOSC4, EXOSC5, EXOSC6, EXOSC9, EXT1, EXTL1, EXTL3, EYA1, EYA4, EYS, EZH2, EZR, F10, F11, F12, F13B, F2, F5, F7, F9, FAABTP, FAAH,
FAAP20, FABP1, FADS2, FADS6, FAF2, FAH, FAHD1, FAHD2A, FAM107B, FAM110B, FAM111B, FAM114A1, FAM114A2, FAM117A, FAM117B, FAM120A, FAM131A, FAM133B, FAM135B, FAM13A, FAM149A, FAM149B1, FAM151A, FAM161B, FAM162A,
FAM168A, FAM169A, FAM174B, FAM186A, FAM187A, FAM20B, FAM20C, FAM216A, FAM222A, FAM228B, FAM3A, FAM3C, FAM43B, FAM47E, FAM53C, FAM76A, FAM78A, FAM78B, FAM81A, FAM81B, FAM86C1P, FAM91A1, FAN1, FANCC, FANCD2,
FANCL, FARP1, FARS2, FASN, FASTK, FASTKD1, FASTKD3, FASTKD5, FAT1, FAT4, FBF1, FBH1, FBLL1, FBLN1, FBN3, FBXL12, FBXL18, FBXL20, FBXL5, FBXO17, FBXO22, FBXO24, FBXO30, FBXO31, FBXO32,
FBXO33, FBXO36, FBXO38, FBXO4, FBXO42, FBXO43, FBXO44, FBXO45, FBXO5, FBXO7, FBXW11, FBXW2, FBXW5, FBXW8, FCAMR, FCGRT, FCHO2, FCHSD2, FDFT1, FEM1A, FEM1B, FERMT2, FERMT3, FES, FETUB,
FEZ2, FEZF1, FGA, FGB, FGD4, FGF19, FGFR2, FGFR3, FGFR4, FGG, FGGY, FGL1, FHIP1A, FHIP2B, FHIT, FIG4, FIGN, FIGNL2, FITM1, FITM2, FKBP10, FKBP14, FKBP15, FKBP1A, FKBP1B,
FKBP5, FKBP7, FKBP9, FKBPL, FKSG59, FKSG63, FLCN, FLII, FLNA, FLNB, FLOT1, FLVCR2, FMC1, FMNL1, FMNL2, FN1, FNBP1, FNDC3B, FNDC4, FNDC8, FNIP1, FNIP2, FOSB, FOSL2, FOXA1,
FOXA2, FOXJ1, FOXJ2, FOXJ3, FOXK1, FOXK2, FOXN2, FOXN3, FOXO1, FOXO3, FOXO6, FOXP1, FOXP2, FOXP4, FOXQ1, FRA10AC1, FRAT2, FRG1, FRK, FRMD3, FRMD4B, FRMD6, FRS2, FRS3, FRY,
FRYL, FSCN3, FSD1, FSIP1, FST, FSTL3, FSTL4, FTCD, FTH1, FTL, FTO, FUBP3, FUCA2, FUOM, FUS, FUT2, FUT5, FUT6, FXYD1, FYB2, FYN, FYRD1, FYTTD1, FZD1, FZD4,
FZD5, FZD7, FZR1, G0S2, G2E3, G3BP2, G6PC1, G6PC2, G6PC3, GAB1, GABARAP, GABARAPL1, GABRA6, GABRB3, GABRE, GADD45A, GADD45B, GADD45GIP1, GAL3ST1, GAL3ST2, GAL3ST4, GALC, GALE, GALK1, GALM,
GALNS, GALNT10, GALNT18, GALNT2, GALNT4, GAMT, GAN, GANAB, GANC, GAPDH, GAPVD1, GARRE1, GAS2, GAS2L1, GAS2L3, GASK1B, GAST, GATA4, GATAD2A, GATC, GATD1, GATM, GBA1, GBA2, GBP1,
GBP7, GCA, GCC1, GCC2, GCDH, GCH1, GCHFR, GCKR, GCLC, GCM1, GCN1, GCNT3, GDF1, GDF15, GDF5, GDF7, GDI2, GDPD5, GDPGP1, GEMIN2, GEMIN5, GEMIN6, GEMIN7, GET1, GET4,
GFER, GFI1B, GFM1, GGA1, GGACT, GGCX, GGNBP2, GGT5, GGT6, GGT7, GHITM, GHRHR, GHRL, GID8, GIN1, GINS1, GIPC1, GIPC2, GJB1, GJC2, GK, GK5, GLB1, GLB1L2, GLB1L3,
GLE1, GLG1, GLI1, GLI3, GLI4, GLIS2, GLIS3, GLMP, GLRX3, GLT8D1, GLTPD2, GLUD1, GLUL, GLYAT, GLYATL1, GLYCTK, GLYR1, GM2A, GMDS, GMEB2, GMFB, GMNN, GMPPA, GMPPB, GMPS,
GNA11, GNA13, GNAI1, GNAL, GNAT2, GNB1, GNB1L, GNG4, GNG5, GNG7, GNL1, GNMT, GNPDA1, GNS, GOLGA1, GOLGA2, GOLGA3, GOLGA4, GOLGB1, GOLIM4, GOLM2, GOLPH3, GOLT1A, GON4L, GOT1,
GOT2, GP1BB, GP2, GPALPP1, GPANK1, GPAT4, GPATCH3, GPATCH4, GPATCH8, GPBP1, GPBP1L1, GPC3, GPC6, GPCPD1, GPD1, GPKOW, GPLD1, GPM6A, GPN2, GPN3, GPNMB, GPR108, GPR119, GPR137, GPR153,
GPR157, GPR160, GPR17, GPR180, GPR3, GPR35, GPRC5A, GPRC5C, GPRIN1, GPT, GPT2, GPX1, GPX2, GPX3, GPX4, GPX7, GRAMD2B, GRAMD4, GRB14, GRB2, GRB7, GREB1, GRHL1, GRHL2, GRIN2C,
GRINA, GRIP1, GRK3, GRK5, GRPEL2, GRTP1, GRWD1, GSAP, GSDMB, GSDMD, GSDME, GSE1, GSK3A, GSK3B, GSPT1, GSR, GSTA3, GSTCD, GSTM4, GSTO1, GSTP1, GSTZ1, GTF2F2, GTF2H1, GTF2H4,
GTF2I, GTF2IRD1, GTF3A, GTF3C2, GTF3C3, GTPBP3, GUCA2A, GUCA2B, GUCD1, GUCY2D, GUSB, GXYLT1, GXYLT2, GYG2, GYS1, GYS2, GZF1, H1-0, H1-10, H1-2, H1-3, H1-4, H2AC11, H2AC20, H2AC6,
H2AX, H2BC11, H2BC17, H2BC21, H2BC3, H2BC4, H2BC5, H3C1, H4C1, H6PD, HAAO, HACD1, HACD2, HACL1, HADHA, HADHB, HAGH, HAL, HAMP, HAPSTR1, HAS2, HAUS4, HAX1, HBP1, HBS1L,
HCFC2, HCN3, HDAC1, HDAC10, HDAC4, HDAC5, HDAC7, HDHD3, HEATR5A, HEBP1, HEBP2, HECTD1, HECTD3, HEG1, HELQ, HELZ, HELZ2, HEPACAM, HERC3, HERC4, HERC5, HERPUD1, HES1, HES4, HESX1,
HEXIM1, HEY1, HGD, HGH1, HHEX, HIBADH, HIBCH, HIF1A, HIGD1A, HIGD2A, HIKESHI, HILPDA, HINT1, HINT2, HINT3, HIPK1, HIPK2, HIRA, HIVEP1, HJV, HK1, HLA-A, HLA-DMA, HLF, HMBOX1,
HMCN1, HMCN2, HMG20B, HMGA1, HMGA2, HMGB1, HMGB2, HMGCL, HMGCR, HMGCS1, HMGN3, HMGN4, HMGXB3, HMOX1, HNF1A, HNF1B, HNF4A, HNF4G, HNMT, HNRNPA0, HNRNPA2B1, HNRNPAB, HNRNPD, HNRNPDL, HNRNPF,
HNRNPH1, HNRNPH3, HNRNPK, HNRNPL, HNRNPLL, HNRNPR, HNRNPUL1, HNRNPUL2, HNRNPUL2-BSCL2, HOMER1, HOMEZ, HOPX, HORMAD2, HOXA10, HOXA4, HOXA9, HOXB2, HOXC10, HOXC4, HOXC6, HOXC9, HOXD1, HOXD10, HP, HPCAL1,
HPD, HPF1, HPN, HPR, HPS1, HPS3, HPS4, HPS5, HPS6, HPSE, HPX, HRCT1, HRG, HRH1, HS3ST5, HSCB, HSD11B2, HSD17B11, HSD17B13, HSD17B2, HSD17B4, HSD3B7, HSDL2, HSF4, HSH2D,
HSP90AB1, HSP90B1, HSPA1A, HSPA1B, HSPA2, HSPA5, HSPA9, HSPB1, HSPBAP1, HSPD1, HSPE1, HSPE1-MOB4, HSPG2, HTATIP2, HTRA2, HTT, HUS1, HYAL2, HYAL3, HYCC2, IBA57, IBTK, ICAM1, ICAM4, ID1,
ID2, IDE, IDH1, IDH3B, IDH3G, IDNK, IER2, IER3, IER3IP1, IER5, IER5L, IFFO1, IFFO2, IFIT3, IFNGR1, IFNL4, IFRD1, IFRD2, IFT140, IFT22, IFT38, IFT56, IFT81, IFT88, IFTAP,
IGDCC3, IGDCC4, IGF1, IGF1R, IGF2BP1, IGF2BP2, IGF2BP3, IGF2R, IGFBP1, IGFBP4, IGHMBP2, IGLJ6, IGSF23, IGSF8, IKBKG, IKZF3, IKZF4, IKZF5, IL11RA, IL12RB1, IL13RA1, IL17F, IL17RB, IL17RC, IL17RE,
IL18R1, IL1B, IL1R1, IL1RAP, IL1RN, IL20RA, IL22RA1, IL22RA2, IL23A, IL32, IL40, IL4I1, IL4R, IL5, IL5RA, IL6ST, ILDR2, ILK, IMMP2L, IMMT, IMPA2, IMPDH2, INAFM2, INCA1, INF2,
ING1, ING2, ING5, INHA, INHBC, INHBE, INKA1, INMT, INMT-MINDY4, INO80, INO80C, INO80D, INPP4A, INPP5A, INPP5B, INPP5D, INPP5F, INSR, INSYN1, INTS1, INTS12, INTS14, INTS15, INTS4, INTS5,
INTS9, INTU, INVS, IP6K2, IPMK, IPO11, IPO4, IQANK1, IQCE, IQCH, IQCN, IQGAP2, IQSEC1, IQSEC3, IRAK3, IRF1, IRF2, IRF2BP1, IRF2BP2, IRF2BPL, IRF3, IRF5, IRF6, IRF9, IRGQ,
IRS1, IRS2, ISCA1, ISCA2, ISG15, ISG20L2, ISL2, ISOC1, ISOC2, IST1, ISX, ITGA1, ITGA11, ITGA6, ITGAE, ITGAL, ITGB1BP1, ITGB1BP2, ITGB2, ITGB3, ITGB3BP, ITGB4, ITGB5, ITIH1, ITIH2,
ITIH3, ITIH4, ITM2B, ITPA, ITPKA, ITPKC, ITPR1, ITPR2, ITPRIP, ITPRIPL2, ITSN2, IVD, IYD, IZUMO4, JAG1, JAK1, JAK3, JAML, JARID2, JKAMP, JMJD4, JMJD6, JMY, JPH4, JPT1,
JTB, JUNB, JUND, JUP, KALRN, KANK1, KANK4, KANSL3, KAT14, KAT6A, KATNAL1, KATNB1, KATNBL1, KAZALD1, KBTBD4, KBTBD6, KBTBD8, KCMF1, KCNAB2, KCND2, KCNE5, KCNG1, KCNH4, KCNJ11, KCNJ3,
KCNK10, KCNMB2, KCNQ2, KCNV1, KCTD11, KCTD13, KCTD15, KCTD21, KCTD3, KCTD5, KCTD7, KCTD9, KDELR2, KDM1A, KDM2A, KDM3B, KDM4D, KDM5A, KDM5B, KDM6A, KDM6B, KDM7A, KDM8, KDSR, KEAP1,
KHDRBS1, KHDRBS3, KHK, KHNYN, KHSRP, KIAA0232, KIAA0513, KIAA0753, KIAA1217, KIAA1586, KIAA1671, KIAA2013, KIF12, KIF13B, KIF16B, KIF18A, KIF18B, KIF1B, KIF1C, KIF20B, KIF21A, KIF21B, KIF22, KIF26B, KIF5B,
KIF6, KIFC3, KISS1R, KLB, KLC4, KLF10, KLF13, KLF16, KLF6, KLHDC10, KLHDC2, KLHDC7A, KLHDC8A, KLHDC8B, KLHL11, KLHL17, KLHL18, KLHL20, KLHL21, KLHL25, KLHL27, KLHL28, KLHL3, KLHL4, KLHL5,
KLHL8, KLK2, KLK3, KLK5, KLLN, KLRK1, KMO, KMT2A, KMT2B, KMT2C, KMT2D, KMT2E, KMT5A, KMT5B, KNG1, KNL1, KPNA1, KPNA2, KPNA7, KPTN, KRABD3, KRABD4, KRAS, KREMEN1, KRT14,
KRT15, KRT18, KRT19, KRT34, KRT8, KRTAP10-6, KRTAP3-1, KRTAP5-7, KRTDAP, KSR1, KYAT3, KYNU, L3HYPDH, L3MBTL1, L3MBTL2, LACTB, LACTB2, LACTBL1, LAD1, LAMA5, LAMB2, LAMC1, LAMC3, LAMP1, LAMTOR2,
LAMTOR5, LAPTM4A, LARP1B, LAS1L, LASP1, LASP1NB, LAT, LAT2, LATS2, LCAT, LCK, LCMT2, LCN12, LCNL1, LCOR, LDAH, LDHA, LDHB, LDLR, LDLRAD4, LEAP2, LEF1, LEMD2, LEMD3, LEPR,
LEPROT, LGALS1, LGALS3, LGALS4, LGI3, LGR4, LGR5, LGR6, LHX1, LHX4, LIAT1, LIF, LIME1, LIMK2, LIMS1, LIMS2, LIN28B, LIN37, LIN52, LIN54, LINS1, LIPA, LIPC, LIPG, LITAF,
LITAFD, LLGL1, LLGL2, LMBR1, LMF1, LMF2, LMNA, LMNB1, LMNTD1, LMTK1, LMTK2, LMX1B, LNP1, LNPEP, LNX2, LOC112694756, LONP2, LOX, LOXHD1, LOXL1, LOXL2, LOXL4, LPAR6, LPCAT3, LPGAT1,
LPIN1, LPIN3, LPP, LPXN, LRATD2, LRBA, LRCH3, LRCH4, LRFN4, LRG1, LRIF1, LRIG1, LRIG2, LRIG3, LRMDA, LRP1, LRP10, LRP11, LRP2, LRP2BP, LRP5L, LRP6, LRR1, LRRC1, LRRC14,
LRRC23, LRRC24, LRRC26, LRRC27, LRRC36, LRRC40, LRRC47, LRRC59, LRRC61, LRRC75B, LRRC8A, LRRC8D, LRRC8E, LRRC9, LRSAM1, LRWD1, LSAMP, LSM10, LSM11, LSM14A, LSM14B, LSM2, LSM5, LSM7, LSR,
LSS, LTB4R2, LTBP1, LTBP2, LTBP3, LTBP4, LTBR, LTO1, LTV1, LURAP1L, LY6G5C, LY75, LYAR, LYNX1, LYPD2, LYPLAL1, LYRM4, LYSET, LYSMD1, LYSMD2, LYSMD3, LYSMD4, LYZ, LZIC, LZTR1,
LZTS1, LZTS3, MAB21L3, MAB21L4, MACF1, MACROH2A1, MAD1L1, MAD2L1BP, MADCAM1, MAEA, MAEL, MAF, MAF1, MAFA, MAFB, MAFG, MAG, MAGEF1, MAGI1, MAGI2, MAGI3, MAGOH, MAMDC2, MAML3, MAN1A1,
MAN1A2, MAN1B1, MAN2B2, MAN2C1, MANBAL, MANEA, MANF, MANSC1, MAOB, MAP1B, MAP1LC3B, MAP2K1, MAP2K3, MAP2K7, MAP3K10, MAP3K11, MAP3K13, MAP3K4, MAP3K6, MAP3K7, MAP3K8, MAP4K2, MAP4K3, MAP4K4, MAP4K5,
MAP7D2, MAPK1, MAPK11, MAPK12, MAPK14, MAPK1IP1L, MAPK6, MAPK8IP2, MAPK8IP3, MAPKAP1, MAPKAPK5, MAPKBP1, MARCHF4, MARCHF7, MARCHF8, MARCKS, MARF1, MARK2, MARK3, MARK4, MARS2, MARVELD2, MASP1, MASP2, MAST3,
MAT1A, MAT2A, MAT2B, MATN3, MATR3, MAZ, MB, MBD3, MBD4, MBD5, MBD6, MBL2, MBLAC1, MBNL1, MBNL3, MBOAT7, MBTPS1, MBTPS2, MCAT, MCEE, MCF2L, MCHR1, MCM3AP, MCM4, MCM7,
MCOLN1, MCRIP1, MCRIP2, MCTP2, MDH1, MDH1B, MDH2, MDK, MDM2, MEAF6, MEAK7, MECP2, MECR, MED12, MED12L, MED13, MED15, MED20, MED22, MED23, MED24, MED31, MED4, MED8, MEF2B,
MEF2D, MEGF9, MELTF, MEMO1, MEP1A, MEPCE, MERTK, MESD, MET, METAP1, METTL15, METTL18, METTL21A, METTL23, METTL26, METTL8, METTL9, MEX3A, MEX3B, MFAP3, MFN2, MFRP, MFSD2A, MGAT1, MGAT4A,
MGAT4B, MGAT5, MGME1, MGRN1, MGST2, MIA, MIA-RAB4B, MIA2, MIA3, MICAL1, MICAL2, MICAL3, MICALL2, MICOS10, MICOS10-NBL1, MICU1, MID1IP1, MIDEAS, MIDN, MIEF1, MIEF2, MIER2, MIF, MIGA1, MIIP,
MINDY1, MINDY2, MINK1, MINPP1, MIOS, MIR1915HG, MIS18BP1, MISFA, MISO1, MISP, MISP3, MITD1, MITF, MIX23, MIXL1, MKKS, MKLN1, MKNK2, MKRN1, MKRN2, MLEC, MLF2, MLIP, MLLT3, MLLT6,
MLPH, MLX, MLXIP, MLYCD, MMACHC, MME, MMP11, MMP15, MMP17, MMP20, MMS19, MMUT, MNAT1, MNT, MNX1, MOAP1, MOCOS, MOGAT2, MOGAT3, MOGS, MOK, MON1A, MORN1, MORN2, MORN3
